Organism: Mus musculus
Source: miEAA, GO Annotations indirect mature

microRNAs (1):
- mmu-miR-124-3p

microRNA set: meiotic joint molecule formation (GO:0000709)
